Organism: Homo sapiens
Source: Rat Genome Database disease ontology annotations
Evidence codes: EXP inferred from experiment; IAGP association of genotype and phenotype

Genes annotated directly (1):
- TUSC3 (tumor suppressor candidate 3): EXP from CTD; IAGP from ClinVar; IAGP from OMIM; 2 more

Disease: autosomal recessive intellectual developmental disorder 7
An autosomal recessive intellectual developmental disorder that has material basis in homozygous mutation in the TUSC3 gene on chromosome 8p22.
Identifier: DOID:0081183
Synonyms: intellectual developmental disorder 22; INTELLECTUAL DISABILITY, AUTOSOMAL RECESSIVE 7; mental retardation, autosomal recessive 22; mental retardation, autosomal recessive 7; MRT22; MRT7
Parent terms: is a autosomal recessive intellectual developmental disorder
